Disease: multiple mitochondrial dysfunctions syndrome 6
Species: Danio rerio
Database: Alliance of Genome Resources disease annotations
Description: A multiple mitochondrial dysfunctions syndrome that is characterized by hypotonia, inability to walk, poor speech, intellectual disability, and motor abnormalities, such as ataxia, dystonia, and spasticity with onset in early childhood and has material basis in autosomal recessive homozygous or compound heterozygous mutation in the PMPCB gene on chromosome 7q22.
Identifier: DOID:0070332
Synonyms: MMDS6; PMPCB-related condition; PMPCB-related mitochondrial disorder
Parent terms: is a autosomal recessive disease; is a multiple mitochondrial dysfunctions syndrome
Evidence codes: IEA electronic annotation

Associated genes (2):
- uqcrc1 (ubiquinol-cytochrome c reductase core protein 1): implicated via orthology, IEA based on MAS1 (Sce)
- pmpcb (peptidase, mitochondrial processing subunit beta): implicated via orthology, IEA based on MAS1 (Sce), PMPCB (Hsa)
